arrested t cell differentiation
Mus musculus (genes given as human orthologs), Harmonizome dataset MPO Gene-Phenotype Associations

failure of T cell formation to proceed past a defined stage (Mammalian Phenotype Ontology, MP_0001825)

Link: http://www.informatics.jax.org/searches/Phat.cgi?id=MP:0001825
Set type: phenotype
Association: gene-phenotype associations from phenotyping studies of knockout mice
Measurement: association by various assays depending on phenotype

Genes (29):
CARM1 CBX2 CD1D CD3D CD3E CD83 DCLRE1C GFI1 GRAP2 IKZF1 IL7R ITPKB LAT LCP2 LIG4 MYB NCOR1 PRKDC PTCRA PTPRC RAG1 RAG2 RHOH RPL22 SATB1
TCF12 TNFSF11 XRCC5 ZAP70
